Organism: Homo sapiens
Source: Harmonizome dataset COMPARTMENTS Curated Protein Localization Evidence Scores
Set type: cellular component
Association: protein-cellular component associations by integrating evidence from manual literature curation
Measurement: association by literature curation

Genes (25):
- IGF2R (insulin like growth factor 2 receptor)
- AP1G2 (adaptor related protein complex 1 subunit gamma 2)
- FURIN (furin, paired basic amino acid cleaving enzyme)
- NCALD (neurocalcin delta)
- RAB14 (RAB14, member RAS oncogene family)
- RASSF9 (Ras association domain family member 9)
- AFTPH (aftiphilin)
- STEAP2 (STEAP2 metalloreductase)
- GOPC (golgi associated PDZ and coiled-coil motif containing)
- RAB27B (RAB27B, member RAS oncogene family)
- SPG21 (SPG21 abhydrolase domain containing, maspardin)
- AP2A1 (adaptor related protein complex 2 subunit alpha 1)
- AP1S1 (adaptor related protein complex 1 subunit sigma 1)
- TMED9 (transmembrane p24 trafficking protein 9)
- SYNRG (synergin gamma)
- TMED10 (transmembrane p24 trafficking protein 10)
- ATP7A (ATPase copper transporting alpha)
- CLTB (clathrin light chain B)
- CLTC (clathrin heavy chain)
- CLTA (clathrin light chain A)
- SORT1 (sortilin 1)
- RAB8A (RAB8A, member RAS oncogene family)
- CLTCL1 (clathrin heavy chain like 1)
- RAB8B (RAB8B, member RAS oncogene family)
- SLC2A4 (solute carrier family 2 member 4)

Set: trans-golgi network transport vesicle
A vesicle that mediates transport between the trans-Golgi network and other parts of the cell. (Gene Ontology, GO_0030140)
